Relations of Homo sapiens FNBP1L in curated interaction databases, through Pathway Commons

FNBP1L interacts with ACP1 (IntAct/BioGRID/HPRD) [PMID 16169070]; ADAM19 (IntAct) [PMID 25825872]; ADAM8 (IntAct) [PMID 25825872]; ARHGAP44 (IntAct/BioGRID) [PMID 28514442, 33961781]; ATG3 (BioGRID) [PMID 19342671]; ATP6AP2 (BioGRID) [PMID 29127204]; CAPZB (BioGRID) [PMID 35271311]; CDC42 (BioGRID) [PMID 15260990, 31478661, 31871319]; CDH1 (BioGRID) [PMID 25468996]; CDKN2A (IntAct) [PMID 34591642]; CEP192 (IntAct) [PMID 35709258]; COA7 (BioGRID) [PMID 22939629]; CYFIP1 (BioGRID) [PMID 26344197]; DAAM1 (IntAct) [PMID 16630611]; DCLRE1B (IntAct/BioGRID) [PMID 26496610]; DNM2 (BioGRID) [PMID 16418535]; EFTUD2 (BioGRID) [PMID 28515276]; EXOC1 (IntAct) [PMID 31413325]; EZH2 (IntAct/BioGRID) [PMID 26496610]; FGFR1 (IntAct/BioGRID) [PMID 35384245]; FGFR4 (IntAct/BioGRID) [PMID 35384245]; FMR1 (IntAct) [PMID 31413325]; FNBP1 (BioGRID) [PMID 35271311]; FOS (IntAct/BioGRID) [PMID 26496610]; GIPC1 (BioGRID) [PMID 29467281].
FNBP1L interacts with HNRNPK (IntAct/BioGRID) [PMID 28514442, 33961781]; HNRNPL (BioGRID) [PMID 28611215]; HSPA1A (BioGRID) [PMID 32687490]; HSPA1B (BioGRID) [PMID 32687490]; HSPA7 (BioGRID) [PMID 32687490]; KCNK3 (IntAct) [PMID 36012204]; MAPT (IntAct) [PMID 35063084]; NUBP1 (BioGRID) [PMID 33961781]; NXF1 (BioGRID) [PMID 22658674]; PACSIN3 (BioGRID) [PMID 26344197]; PML (BioGRID) [PMID 34795231]; RAC1 (BioGRID) [PMID 31871319]; RAC3 (BioGRID) [PMID 31871319]; RBPJ (IntAct/BioGRID) [PMID 25609649]; RHOC (IntAct) [PMID 16630611]; RHOJ (BioGRID) [PMID 31871319]; RIN3 (BioGRID) [PMID 32552912]; SBDS (BioGRID) [PMID 35271311]; SF3A1 (BioGRID) [PMID 26344197]; SGSM2 (IntAct/BioGRID/HPRD) [PMID 16169070]; SH3PXD2A (BioGRID) [PMID 33961781]; SHMT2 (BioGRID) [PMID 22658674]; SNX24 (IntAct/BioGRID) [PMID 28514442, 33961781]; SNX27 (BioGRID) [PMID 34315543]; STAU1 (BioGRID) [PMID 36232890].
FNBP1L interacts with TJP2 (BioGRID) [PMID 34079125]; TRIM67 (BioGRID) [PMID 36215168]; USP13 (IntAct/BioGRID/HPRD) [PMID 16169070]; WASF1 (BioGRID) [PMID 26344197]; WASL (BIND/BioGRID/HPRD) [PMID 15260990, 16418535, 26344197]; WDR5 (BioGRID) [PMID 33022573].